# peripheral nervous system myelin maintenance

Organism: Bos taurus
Source: Gene Ontology annotations
Aspect: biological process
Evidence codes: IBA biological aspect of ancestor; IEA electronic annotation; ISS sequence or structural similarity

The process in which the structure and material content of mature peripheral nervous system myelin is kept in a functional state.

Genes annotated directly (3):
- NDRG1 (N-myc downstream regulated 1): involved in, IEA
- PRX (periaxin): involved in, IBA
- SOD1 (superoxide dismutase 1): involved in, ISS

Identifier: GO:0032287
Synonyms: myelin maintenance in peripheral nervous system; peripheral nervous system myelin sheath maintenance
Parent terms: is a myelin maintenance; part of myelination in peripheral nervous system
